mating latency increased
Caenorhabditis elegans, WormBase phenotype annotations

Any increase in the length of time required for a male to find a mate and initiate the search for the vulva. In C. elegans, the latency period includes the time males spend to find a hermaphrodite and pause to press its ventral side against the surface of the hermaphrodite and initiate a backing up search for the vulva.

Identifier: WBPhenotype:0001239
Parent terms: is a male mating latency variant; is a male mating defective

Genes whose perturbation gives this phenotype (6):
- madd-2 (E3 ubiquitin-protein ligase TRIM9): (allele) WBPaper00027335
- rax-3: (allele) WBPaper00027335
- rax-4: (allele) WBPaper00027335
- rax-5: (allele) WBPaper00027335
- rax-6: (allele) WBPaper00027335
- sax-2 (MOR2-PAG1_N domain-containing protein;Protein furry C-terminal domain-containing protein): (allele) WBPaper00027335
